Transcription factor: ZNF714 (zinc finger protein 714)
Species: Homo sapiens
Database: ChEA3 tissue library, adipose
Content: genes co-expressed with the factor in samples of this tissue

Co-expressed genes (300):
KIAA0586, SLC60A2, ZNF562, CFAP251, ZNF283, XPNPEP3, ALG11, MTPAP, ZNF674, SMAD2, TEX9, ZNF347, FBXL20, TSEN2, LRRC57, ZNF791, XRCC2, SCAI, IRGQ, TBC1D32, ZNF490, ZNF225, VPS13B, CYP20A1, ZNF431,
RP11-10O17.1, EYS, BDP1, ZNF708, PDE6A, USF3, ZNF665, SFT2D2, GLB1L3, AVL9, CTCFL, ZNF670-ZNF695, AFG2A, HTN1, HOOK3, ZNF713, DENND2C, TYW5, ZNF585B, KIAA2012, NOPCHAP1, MCF2L2, AC016712.1, SPINK9, SHPRH,
DPY19L2P2, AK9, FAM227A, SCLT1, PCDHGA8, CPLANE1, ZNF675, ASB3, MYLK3, MAP3K13, KIF6, ZNF440, CYB5R5, CCDC122, MBD5, CCDC30, ZNF141, ZNF814, WDPCP, TET1, RPAP2, MCM9, SLC27A5, NRDE2, ZNF660,
INTU, EYA3, ATP10B, CYB5R4, ZNF470, KYNU, ZNF774, RDH16, PPIP5K2, MTRFR, GADL1, ZNF91, FUT2, LRIG2, SLC35E3, HELB, TCAF2, UNC80, CEP350, TNFRSF9, RP11-124L9.2, SRD5A1, CCDC171, ZNF264, TTC21B,
ATP6V0A2, NPAT, NEDD4, USP33, BCAS4, ACSM2B, PGM5P2, PUS7L, TOR1AIP2, ZNF737, AC008072.1, CCDC125, HELZ, MPV17L, MAPKAPK5, AL023806.1, DLEU1, ANKRD36BP2, ALMS1, ZNF587, ACSM2A, SBNO1, IYD, AGO3, ADGRF1,
POTEC, USP8, FRK, LINC02898, ANKRD20A19P, LIN28A, PEX26, OLA1P3, EFCAB12, LRRC74B, PCDHA9, ZNF555, C4BPB, RP11-455G16.1, ZNF619, RPS6KA5, OR7D2, ZNF587B, ZNF724, CDK12, CYP3A5, REL, GMEB1, NBPF9, UGT1A1,
PDE12, THAP6, KCNV1, SHISA9, AAK1, RNFT2, AKR1B15, FIRRM, ZNF519, NPAP1, ZNF891, QTRT2, MEIOC, ZNF773, WFDC1, ADGRD2, ZNF407, ANKRD26, SLFN12L, PATE4, ANXA13, FAM228B, ANKRD17, LDHAL6CP, ZKSCAN3,
ZNF554, ZNF808, SPEF2, REST, PHF3, TMEM78, GIGYF2, C2orf81, ZNF765, PCDHGA6, ZNF844, KCNA7, CA5A, ZNF780B, FGGY, SPICE1, PCBD2, CTD-2311M21.2, SPIB, GPATCH2L, ODF2L, KIAA1958, ZNF493, SPIRE2, MTO1,
ZRANB3, NMNAT1, TMEM236, ACOXL, MIPOL1, HTN3, HYKK, ABI2, ZFP42, ZNF81, ZBTB8A, ZNF250, RASEF, ERCC6L2, TTC34, TUT4, C2CD3, RP11-386I23.1, DNAL1, ZNF549, TSPAN10, RNF168, DDHD1, KPNA5, HTRA4,
ZNF583, PRDM5, CCDC90B, ZNF595, ZNF233, MTAP, MCPH1, KLRD1, RAB3IP, TPH2, OPRD1, EPPIN, ARHGEF9, ZNF543, GYG2P1, EFCAB6, ACBD7, ZC3H11D, PPP5D1P, GALR1, CHP2, CNKSR3, NCMAP, ZNF8, TRMT9B,
BAZ2B, CDKL5, SRFBP1, RP11-169L17.3, ZNF486, STK33, TRIP11, NOS1, ZNF782, ZGRF1, ATXN3, ZNF606, KDM5A, ANKRD36B, MPHOSPH9, KCNJ6, DNAI4, NIBAN3, SDCCAG8, ASH1L, MRLN, ABCC9, RP11-9J18.1, SLC28A2, RP5-1000K24.2,
ZNF667, HSD17B2, ZC3H14, CCDC169, TFPI, KCNB1, RNF222, SPDYE16, SAR1B, STK3, ACSBG1, KMT2A, QSER1, PLEKHA5, KIAA1328, AKAP9, OPRM1, RP1-274L7.4, GPR82, UBN2, ZNF292, CEACAM8, ZNF611, EFHC1, RP11-231P20.2
